response to gold nanoparticle (GO:1990268)
Rattus norvegicus, miEAA, GO Annotations indirect mature

microRNAs (3):
- rno-miR-181c-5p
- rno-miR-199a-5p
- rno-miR-27a-3p
